microRNA set: retinoid metabolic process (GO:0001523)
Species: Mus musculus
Database: miEAA, GO Annotations indirect mature

microRNAs (20):
mmu-miR-1190, mmu-miR-136-5p, mmu-miR-1912-3p, mmu-miR-1958, mmu-miR-201-5p, mmu-miR-204-5p, mmu-miR-211-5p, mmu-miR-24-3p, mmu-miR-301b-3p, mmu-miR-3063-3p, mmu-miR-3076-3p, mmu-miR-324-3p, mmu-miR-343, mmu-miR-3473c, mmu-miR-466i-3p, mmu-miR-500-3p, mmu-miR-501-3p, mmu-miR-5113, mmu-miR-712-5p, mmu-miR-763
